Gene set: WP_EFFECT_OF_DASATINIB_ON_THE_BCR_ABL_SIGNALING_PATHWAY
Species: Homo sapiens
Database: MSigDB 2026.2.Hs, WikiPathways
Description: Effect of dasatinib on the BCR ABL signaling pathway
Exact source: WP5493

Members (45):
BRAF, NRAS, MEF2C, PIK3CA, KRAS, INPP5D, CRK, SHC3, AKT2, BCL2, ATF2, ARAF, EIF4B, PXN, MAP3K2, BCL9, SPAG1, BCLAF1, MAPK3, VAV1, SHC4, CRKL, MAPK11, ABL1, PTK2,
SRC, SHC2, CBL, RPS6KA1, GAB2, MAPK1, HRAS, DOK1, HSPB1, HSPB2, RAF1, AKT3, SHC1, BCR, SOS1, PIK3R1, MAPK14, AKT1, BCAR1, GRB2
